# pyridoxine transport

Organism: Xenopus laevis
Source: Gene Ontology annotations
Aspect: biological process
Evidence codes: ISS sequence or structural similarity

The directed movement of pyridoxine into, out of or within a cell, or between cells, by means of some agent such as a transporter or pore. Pyridoxine, 2-methyl-3-hydroxy-4,5-bis(hydroxymethyl)pyridine, is one of the vitamin B6 compounds. Pyridoxal, pyridoxamine and pyridoxine are collectively known as vitamin B6, and are efficiently converted to the biologically active form of vitamin B6, pyridoxal phosphate.

Genes annotated directly (1):
- slc49a4.L (solute carrier family 49 member 4 L homeolog): acts upstream of or within, ISS

Identifier: GO:0031923
Parent terms: is a organic hydroxy compound transport; is a vitamin B6 transport
